Organism: Rattus norvegicus
Source: Gene Ontology annotations
Aspect: molecular function
Evidence codes: IBA biological aspect of ancestor; IDA direct assay; IEA electronic annotation; ISO sequence orthology; ISS sequence or structural similarity

Genes annotated directly (5):
- Srd5a2 (steroid 5 alpha-reductase 2): enables, ISS; IEA; ISO
- Hsd17b3 (hydroxysteroid (17-beta) dehydrogenase 3): enables, IEA; ISS; IBA; ISO
- Akr1c1 (aldo-keto reductase family 1, member C1): enables, IDA PMID:16788056; ISO
- Hsd17b1 (hydroxysteroid (17-beta) dehydrogenase 1): enables, IEA; ISO
- Hsd17b12 (hydroxysteroid (17-beta) dehydrogenase 12): enables, IEA; ISO

Genes annotated directly: enables, ISO (5):
Akr1b10, Akr1c2, Akr1b15, Akr1c3, Hsd17b6

GO term: testosterone dehydrogenase (NADP+) activity
Catalysis of the reaction: NADP+ + testosterone = NADPH + H+ + androst-4-ene-3,17-dione.
Identifier: GO:0047045
Parent terms: is a 17-beta-hydroxysteroid dehydrogenase (NADP+) activity
